# negative regulation of podosome assembly (GO:0071802)

Organism: Mus musculus
Source: miEAA, GO Annotations indirect mature

microRNAs (4):
mmu-miR-5101, mmu-miR-686, mmu-miR-692, mmu-miR-669b-5p
